GO term: mRNA export from nucleus
Species: Saccharomyces cerevisiae S288C
Database: Gene Ontology annotations
Description: The directed movement of mRNA from the nucleus to the cytoplasm.
Identifier: GO:0006406
Synonyms: mRNA export from cell nucleus; mRNA export out of nucleus; mRNA transport from nucleus to cytoplasm; mRNA-nucleus export
Parent terms: is a RNA export from nucleus; is a mRNA transport; part of gene expression
Child terms with annotated genes: poly(A)+ mRNA export from nucleus (37); mRNA export from nucleus in response to heat stress (9)
Aspect: biological process
Evidence codes: HGI high-throughput genetic interaction; IBA biological aspect of ancestor; IC inferred by curator; IDA direct assay; IEA electronic annotation; IGI genetic interaction; IMP mutant phenotype; IPI physical interaction; NAS non-traceable author statement

Genes annotated directly (36):
- SGF73 (deubiquitination module subunit SGF73): involved in, IMP PMID:18488019
- NUP116 (FG-nucleoporin NUP116): involved in, IPI with MEX67 PMID:11104765; IEA
- NUP120 (Nup120p): involved in, IMP PMID:8557736; IMP PMID:8557737; IMP PMID:8565072
- NUP82 (linker nucleoporin NUP82): involved in, IMP PMID:7559750; IMP PMID:7559751; IBA
- GFD1 (Gfd1p): involved in, IGI with DBP5 PMID:10523319; IGI with GLE1 PMID:10610322
- NUP145 (nucleocytoplasmic transporter NUP145): involved in, IEA
- NUP100 (FG-nucleoporin NUP100): involved in, IPI with MEX67 PMID:11104765; IEA
- SAC3 (Sac3p): involved in, IMP PMID:12411502; IGI with MTR2 PMID:12631707; IGI with MEX67 PMID:12631707; IMP PMID:12631707; 8 more
- THP2 (Thp2p): involved in, IMP PMID:11979277; NAS PMID:11979277; NAS PMID:22314234; IEA
- CRM1 (exportin CRM1): involved in, IMP PMID:9323132
- STO1 (Sto1p): involved in, IDA PMID:8858145; IEA
- TEX1 (Tex1p): involved in, IC PMID:11979277; NAS PMID:11979277; NAS PMID:22314234; IEA; 1 more
- HPR1 (Hpr1p): involved in, IMP PMID:11979277; NAS PMID:11979277; NAS PMID:22314234
- PSE1 (importin PSE1): involved in, IGI with KAP123 PMID:9238021
- IST3 (U2 snRNP complex subunit IST3): involved in, IMP PMID:15565172
- SUB2 (ATP-dependent RNA helicase SUB2): involved in, IDA PMID:11675790; IMP PMID:11675790; IPI with YRA1 PMID:11675790; IDA PMID:11696331; 3 more
- DBP5 (ATP-dependent RNA helicase DBP5): involved in, IMP PMID:9564048
- CDC31 (centrin): involved in, NAS PMID:31513326
- MLP1 (Mlp1p): involved in, IBA
- HMT1 (protein-arginine omega-N methyltransferase HMT1): involved in, IMP PMID:8668183
- GLE1 (nucleoporin GLE1): involved in, IMP PMID:20371601
- THO2 (Tho2p): involved in, IMP PMID:11979277; NAS PMID:11979277; NAS PMID:22314234; IEA
- CBC2 (nuclear cap-binding protein subunit CBC2): involved in, IDA PMID:8858145; IBA
- NUP84 (Nup84p): involved in, IMP PMID:8565072; IBA
- THP1 (Thp1p): involved in, IMP PMID:12411502; NAS PMID:31513326
- MEX67 (Mex67p): involved in, IMP PMID:10722667; NAS PMID:10952996
- YRA1 (RNA-binding protein YRA1): involved in, IGI with SUB2 PMID:11979277; NAS PMID:11979277
- MTR2 (Mtr2p): involved in, NAS PMID:10952996
- SXM1 (Sxm1p): involved in, IGI with KAP123, PSE1 PMID:9238021
- NUP85 (Nup85p): involved in, IMP PMID:8565072; IMP PMID:8816998; IBA
- PML1 (Pml1p): involved in, IMP PMID:15565172
- SEM1 (proteasome regulatory particle lid subunit SEM1): involved in, HGI with APQ12 PMID:19061648; HGI with SAC3 PMID:19061648; HGI with THP1 PMID:19061648; HGI with DBP5 PMID:19061648; 6 more
- SUS1 (Sus1p): involved in, NAS PMID:31513326; IEA
- MFT1 (Mft1p): involved in, IMP PMID:11979277; NAS PMID:11979277; NAS PMID:22314234
- ZDS1 (Zds1p): involved in, IGI with GFD1 PMID:15619606; IGI with DBP5 PMID:15619606; IMP PMID:15619606; IPI with GFD1 PMID:15619606; 1 more
- MLP2 (Mlp2p): involved in, IBA

Complexes and other annotated entities (6):
- MEX67-MTR2 mRNA nuclear export factor complex: involved in, NAS PMID:10952996
- TREX complex: involved in, NAS PMID:11979277
- TREX-2 transcription-export complex: involved in, NAS PMID:31513326
- Thp1-Sac3 complex: acts upstream of or within, IMP PMID:12411502
- THO complex: involved in, NAS PMID:22314234
- Nuclear cap-binding complex: involved in, IDA PMID:8858145

Further genes annotated to more specific terms (27):
ASM4, ENP1, GBP2, GLE2, GSP1, GSP2, HRB1, MRD1, NAB2, NIC96, NSP1, NUP1, NUP133, NUP159, NUP188, NUP2, NUP42, NUP49, NUP60, RSP5, SPN1, SPT6, SRM1, SSL2, THO1,
UBP15, YRA2
